Organism: Homo sapiens
Source: DGIdb

Targets (4):
- CLPP (caseinolytic mitochondrial matrix peptidase proteolytic subunit): modulator; GuideToPharmacology
- DRD2 (dopamine receptor D2): TTD
- PTEN (phosphatase and tensin homolog): JAX-CKB
- TP53 (tumor protein p53): JAX-CKB

Compound: ONC201
